Organism: Rattus norvegicus
Source: Gene Ontology annotations
Aspect: molecular function
Evidence codes: EXP inferred from experiment; IEA electronic annotation; ISO sequence orthology; ISS sequence or structural similarity

Genes annotated directly (2):
- Slc25a13 (solute carrier family 25 member 13): enables, EXP PMID:4436323; ISS (occurs in mitochondrial inner membrane); IEA; ISO
- Slc25a12 (solute carrier family 25 member 12): enables, EXP PMID:4436323; ISS (occurs in mitochondrial inner membrane); IEA; ISO

GO term: aspartate:glutamate, proton antiporter activity
Enables the transfer of a solute or solutes from one side of a membrane to the other according to the reaction: H+(out) + L-aspartate(in) + L-glutamate(out) = H+(in) + L-aspartate(out) + L-glutamate(in).
Identifier: GO:0000515
Parent terms: is a L-aspartate transmembrane transporter activity; is a L-glutamate:proton antiporter activity
